# deNEDDylase activity

Organism: Bos taurus
Source: Gene Ontology annotations
Aspect: molecular function
Evidence codes: IBA biological aspect of ancestor; IEA electronic annotation; ISS sequence or structural similarity

An isopeptidase activity that cleaves NEDD8 from a target protein to which it is conjugated.

Genes annotated directly (5):
- A0A3Q1MS79: enables, IEA; IBA
- COPS5 (COP9 signalosome subunit 5): enables, IBA
- LOC782385 (sentrin-specific protease 8): enables, IEA; IBA
- SENP8 (SUMO peptidase family member, NEDD8 specific): enables, IEA
- USP21 (ubiquitin specific peptidase 21): enables, ISS

Further genes annotated to more specific terms (1):
UCHL3

Identifier: GO:0019784
Synonyms: NEDD8-specific protease activity
Parent terms: is a ubiquitin-like protein peptidase activity
Child terms with annotated genes: cysteine-type deNEDDylase activity (1)
